Organism: Homo sapiens
Source: Human Phenotype Ontology gene annotations

Genes with this phenotype in their diseases (1):
- VPS13D (vacuolar protein sorting 13 homolog D): autosomal recessive cerebellar ataxia-saccadic intrusion syndrome (OMIM:607317, 3/12)

Phenotype: Macrosaccadic oscillations
A type of saccadic oscillations with brief periods of fixation between saccades (intersaccadic interval approximately 200 msec). Macrosaccadic oscillations (up to 40 degrees) straddle the intended fixation position and show a crescendo-decrescendo pattern.
Identifier: HP:0032105
Synonyms: Macrosaccadic oscillation
Parent terms: is a Saccadic oscillation
